# TCCPAN2 PANCREAS

Organism: Homo sapiens
Source: Enrichr library Cancer Cell Line Encyclopedia
Set type: genes highly expressed in a cancer cell line relative to other lines
Resource: https://portals.broadinstitute.org/ccle/home

Genes (120):
- A1CF (APOBEC1 complementation factor)
- ABCA6 (ATP binding cassette subfamily A member 6)
- ABCG5 (ATP binding cassette subfamily G member 5)
- ADAM8 (ADAM metallopeptidase domain 8)
- ADAMTSL5 (ADAMTS like 5)
- ADH1C (alcohol dehydrogenase 1C (class I), gamma polypeptide)
- ADPRHL1 (ADP-ribosylhydrolase like 1)
- AKR1C4 (aldo-keto reductase family 1 member C4)
- ALDH3A1 (aldehyde dehydrogenase 3 family member A1)
- ALDH3B1 (aldehyde dehydrogenase 3 family member B1)
- ANKRD40CL (ANKRD40 C-terminal like)
- ANO3 (anoctamin 3)
- ANXA10 (annexin A10)
- ARHGAP23 (Rho GTPase activating protein 23)
- B3GALT5-AS1 (B3GALT5 antisense RNA 1)
- B3GNT3 (UDP-GlcNAc:betaGal beta-1,3-N-acetylglucosaminyltransferase 3)
- BTNL8 (butyrophilin like 8)
- C19orf44 (chromosome 19 open reading frame 44)
- C4BPB (complement component 4 binding protein beta)
- C6 (complement C6)
- CA9 (carbonic anhydrase 9)
- CACNA2D4 (calcium voltage-gated channel auxiliary subunit alpha2delta 4)
- CALHM3 (calcium homeostasis modulator 3)
- CARNS1 (carnosine synthase 1)
- CCDC196 (coiled-coil domain containing 196)
- CD68 (CD68 molecule)
- CDH17 (cadherin 17)
- CDHR2 (cadherin related family member 2)
- CDHR5 (cadherin related family member 5)
- CIDEB (cell death inducing DFFA like effector b)
- CIDEC (cell death inducing DFFA like effector c)
- CLRN3 (clarin 3)
- CREB3L3 (cAMP responsive element binding protein 3 like 3)
- DIP2C-AS1 (DIP2C antisense RNA 1)
- DNAH3 (dynein axonemal heavy chain 3)
- DOK4 (docking protein 4)
- EPS8L3 (EPS8 signaling adaptor L3)
- ERLN (endoregulin)
- FABP4 (fatty acid binding protein 4)
- FAM215A (family with sequence similarity 215 member A)
- FKBP8 (FKBP prolyl isomerase 8)
- FOXL2 (forkhead box L2)
- GCKR (glucokinase regulator)
- GLTPD2 (glycolipid transfer protein domain containing 2)
- GPR35 (G protein-coupled receptor 35)
- GRIN2D (glutamate ionotropic receptor NMDA type subunit 2D)
- HNF1A (HNF1 homeobox A)
- HNF4A (hepatocyte nuclear factor 4 alpha)
- HOXA13 (homeobox A13)
- IGFBP1 (insulin like growth factor binding protein 1)
- IL17RE (interleukin 17 receptor E)
- ITGB4 (integrin subunit beta 4)
- KLC4 (kinesin light chain 4)
- KLK11 (kallikrein related peptidase 11)
- LGALS2 (galectin 2)
- LGALS4 (galectin 4)
- LOC100127888
- LOC146336
- LOC151534
- LOC283089
- LOC284865
- LOC285456
- LOC388942
- LRRC74A (leucine rich repeat containing 74A)
- MAPK11 (mitogen-activated protein kinase 11)
- MIA2 (MIA SH3 domain ER export factor 2)
- MMEL1 (membrane metalloendopeptidase like 1)
- MMP28 (matrix metallopeptidase 28)
- MUC13 (mucin 13, cell surface associated)
- MYO15B (myosin XVB)
- MYRF (myelin regulatory factor)
- NGEF (neuronal guanine nucleotide exchange factor)
- NHERF2 (NHERF family PDZ scaffold protein 2)
- NMUR2 (neuromedin U receptor 2)
- NPAS2 (neuronal PAS domain protein 2)
- NR0B2 (nuclear receptor subfamily 0 group B member 2)
- NR1H3 (nuclear receptor subfamily 1 group H member 3)
- NTSR1 (neurotensin receptor 1)
- PBLD (phenazine biosynthesis like protein domain containing)
- PKDCC (protein kinase domain containing, cytoplasmic)
- PLA2R1 (phospholipase A2 receptor 1)
- PNPLA2 (patatin like domain 2, triacylglycerol lipase)
- PPP1R14D (protein phosphatase 1 regulatory inhibitor subunit 14D)
- PRAP1 (proline rich acidic protein 1)
- PRKAB1 (protein kinase AMP-activated non-catalytic subunit beta 1)
- PRODH2 (proline dehydrogenase 2)
- PTPRH (protein tyrosine phosphatase receptor type H)
- RAB37 (RAB37, member RAS oncogene family)
- RARRES1 (retinoic acid receptor responder 1)
- SEMA4G (semaphorin 4G)
- SGK2 (serum/glucocorticoid regulated kinase 2)
- SH3TC2 (SH3 domain and tetratricopeptide repeats 2)
- SLC14A1 (solute carrier family 14 member 1 (Kidd blood group))
- SLC15A1 (solute carrier family 15 member 1)
- SLC17A4 (solute carrier family 17 member 4)
- SLC22A3 (solute carrier family 22 member 3)
- SLC37A2 (solute carrier family 37 member 2)
- SMIM5 (small integral membrane protein 5)
- SOD3 (superoxide dismutase 3)
- SOX21 (SRY-box transcription factor 21)
- SRC (SRC proto-oncogene, non-receptor tyrosine kinase)
- STK16 (serine/threonine kinase 16)
- SYS1 (SYS1 golgi trafficking protein)
- TBXAS1 (thromboxane A synthase 1)
- TINAG (tubulointerstitial nephritis antigen)
- TM4SF20 (transmembrane 4 L six family member 20)
- TM4SF4 (transmembrane 4 L six family member 4)
- TM4SF5 (transmembrane 4 L six family member 5)
- TMC7 (transmembrane channel like 7)
- TMED6 (transmembrane p24 trafficking protein 6)
- TMEM37 (transmembrane protein 37)
- TNK2 (tyrosine kinase non receptor 2)
- TNS2 (tensin 2)
- UPK1B (uroplakin 1B)
- USH1C (USH1 protein network component harmonin)
- VWA1 (von Willebrand factor A domain containing 1)
- WBP2 (WW domain binding protein 2)
- WNK4 (WNK lysine deficient protein kinase 4)
- XAB2 (XPA binding protein 2)
- ZAR1 (zygote arrest 1)
